response to stress
Drosophila melanogaster, Gene Ontology annotations

Any process that results in a change in state or activity of a cell or an organism (in terms of movement, secretion, enzyme production, gene expression, etc.) as a result of a disturbance in organismal or cellular homeostasis, usually, but not necessarily, exogenous (e.g. temperature, humidity, ionizing radiation).

Identifier: GO:0006950
Parent terms: is a response to stimulus
Child terms with annotated genes: response to hypoxia (62); defense response (469); response to osmotic stress (15); response to oxidative stress (124); response to sterol depletion (3); response to heat (90); response to cold (18); response to water deprivation (6); response to wounding (121); negative regulation of translational initiation in response to stress (1); positive regulation of translational initiation in response to stress (1); cellular response to stress (566); multicellular organismal response to stress (7); response to anoxia (6); response to fluid shear stress (1); response to topologically incorrect protein (44); response to starvation (161); response to hyperoxia (8); response to caloric restriction (2); stress response to metal ion (16)
Aspect: biological process
Further genes annotated only to more specific terms: 1281
Evidence codes: IBA biological aspect of ancestor; IEA electronic annotation

Genes annotated directly (1):
- CG3552 (uncharacterized protein): involved in, IBA

Genes annotated directly: involved in, IEA (27):
- Der-2 (Derlin-2)
- zip (zipper)
- Hsp70Aa (Heat shock protein 70 Aa)
- Cul3 (Cullin 3)
- park (parkin)
- HDAC6 (Histone deacetylase 6)
- LanA (Laminin A)
- NLaz (Neural Lazarillo)
- Hsp70Ab (Heat shock protein 70 Ab)
- Gint3 (GDI interacting protein 3)
- Hr96 (Hormone receptor-like in 96)
- Pcmt (Protein-L-isoaspartate (D-aspartate) O-methyltransferase)
- GLaz (Glial Lazarillo)
- Hsc70-1 (Heat shock protein 70 cognate 1)
- Der-1 (Derlin-1)
- Pink1 (PTEN-induced putative kinase 1)
- Myo61F (Myosin 61F)
- Dcr-1 (Dicer-1)
- Hsc70-4 (Heat shock protein 70 cognate 4)
- Hsp68 (Heat shock protein 68)
- Hsp70Ba (Heat shock protein 70 Ba)
- Hsc70-2 (Heat shock protein 70 cognate 2)
- Hsp70Bb (Heat shock protein 70 Bb)
- Hsp70Bbb (Heat shock protein 70 Bbb)
- hep (hemipterous)
- TyrRS (Tyrosyl-tRNA synthetase)
- Hsp70Bc (Heat shock protein 70 Bc)
